amylo-alpha-1,6-glucosidase activity
Aspergillus nidulans FGSC A4, Gene Ontology annotations

Catalysis of the hydrolysis of (1->6)-alpha-D-glucosidic branch linkages in glycogen phosphorylase limit dextrin. Limit dextrin is the highly branched core that remains after exhaustive treatment of glycogen with glycogen phosphorylase. It is formed because these enzymes cannot hydrolyze the (1->6) glycosidic linkages present.

Identifier: GO:0004135
Synonyms: amylo-1,6-glucosidase activity
Parent terms: is a alpha-glucosidase activity
Aspect: molecular function
Evidence codes: IBA biological aspect of ancestor; IEA electronic annotation

Genes annotated directly (1):
- ANIA_10060 (putative glycogen debranching enzyme Gdb1): enables, IBA; IEA
